microRNA: hsa-miR-671-5p
Species: Homo sapiens
Database: ENCORI (starBase), predicted sites supported by Argonaute CLIP-seq

Targets (1537):
ABCB8 ABCG1 ABHD11 ABHD2 ABI1 ABL1 ABL2 ABLIM1 ABT1 AC004997.1 AC006064.6 AC007192.1 AC011511.4 AC068831.6 AC073508.2 AC093884.1 AC105052.3 AC124312.1 ACBD5 ACD ACHE ACO2 ACSL4 ACTR2 ACVR2A
ACVR2B ADAR ADARB1 ADCY9 ADD1 ADGRA3 ADGRE5 ADGRG1 ADGRL1 ADISSP ADO AEBP1 AEN AFAP1 AFF1 AFF4 AGFG2 AGO1 AGO2 AGO4 AGPS AHCYL2 AHNAK AHNAK2 AIFM1
AIRIM AJUBA AK2 AK4 AKAP1 AKT1S1 AKT2 AL031708.1 AL049844.1 AL135905.2 AL139300.1 AL365205.1 AL445685.3 ALCAM ALDH18A1 ALDH9A1 ALG10 ALG3 ALPP AMD1 AMMECR1 AMMECR1L AMOTL1 ANAPC11 ANK2
ANKFY1 ANKH ANKRD46 ANKRD52 ANKS1A ANKS1B ANO6 ANXA2 ANXA6 AP001931.2 AP003108.2 AP1G1 AP1M2 AP1S2 AP1S3 AP2B1 AP2S1 AP3M1 AP3S2 AP5M1 APH1B API5 APLN APLP2 APOBEC3C
AR ARF3 ARF5 ARHGAP39 ARHGAP5 ARHGEF12 ARHGEF17 ARHGEF2 ARID1A ARID2 ARID3B ARIH1 ARL6IP1 ARL8A ARPC4 ARRDC4 ASAP1 ASB1 ASB6 ASH1L ASL ASPH ASPNAT ATF7 ATG9A
ATL1 ATOX1 ATP11A ATP11B ATP1A1 ATP1B3 ATP2A2 ATP2B1 ATP2B2 ATP2B4 ATP5ME ATP6AP1 ATP6V1A ATP6V1C1 ATP6V1E1 ATP9A ATRAID ATRX ATXN2L ATXN7L3 B3GNT2 B4GALT5 BAZ1B BAZ2A BBC3
BCAP31 BCL2L11 BCL2L13 BCL2L2 BCL7A BCL9L BEGAIN BEND3 BEND4 BET1L BGN BICD2 BID BIRC5 BLOC1S5 BLTP2 BLTP3A BMERB1 BMF BMPR2 BPNT2 BRD4 BRPF3 BRWD1 BRWD3
BTBD3 BTBD7 BTG2 BUB3 BZW2 C11orf24 C11orf68 C11orf87 C1orf226 C2CD2 C3orf38 C4orf46 C6orf89 C8orf58 C9orf40 C9orf78 CAB39 CACFD1 CACNA1E CACNA2D2 CACNG7 CACYBP CADM2 CALM1 CALM3
CAMK1 CAMK2A CAMKV CAPN15 CAPZA1 CARD8 CASTOR1 CASZ1 CAVIN1 CBL CBLB CBS CBX4 CBX5 CBX6 CC2D1B CCDC117 CCDC134 CCDC6 CCDC71L CCDC88A CCDC88C CCDC9B CCL5 CCND1
CCND2 CCNF CCNG2 CCNL1 CCNL2 CCNT1 CD109 CD151 CD276 CD47 CD59 CDC14B CDC34 CDC37 CDC42BPA CDC42BPB CDCA7L CDH6 CDK12 CDK18 CDK2AP2 CDK6 CDK8 CDKN2A CDKN2C
CEBPA CELF1 CELSR2 CEMIP2 CENPB CENPN CEP170B CERK CERS1 CERS6 CES2 CFL2 CHAF1B CHD2 CHERP CHFR CHKB-CPT1B CHML CHP1 CHST15 CHST3 CHTF8 CIPC CKB CLASP1
CLDN5 CLDN6 CLINT1 CLIP2 CLPTM1 CLTA CLTC CLUH CMPK1 CMTM4 CNOT12 CNOT2 CNPPD1 CNST CNTN2 COL18A1 COL1A1 COL5A1 COPS7B COTL1 CPNE2 CPT1B CPTP CPXM2 CRAMP1
CREB3L2 CREBBP CREBRF CREG1 CRIP2 CRTC3 CRY2 CSNK1A1 CSNK1D CSNK1G3 CSPG4 CTBS CTDSP2 CTH CTNNA1 CTNNBIP1 CTNND1 CTSA CTSF CUL4B CYB5D1 CYB5R5 CYBRD1 CYFIP1 CYP20A1
CYREN CYTH3 DACT2 DACT3 DARS2 DBN1 DBNL DCAF10 DCAF17 DCAF5 DCBLD2 DCK DCP1A DCTN4 DDIT4 DDX1 DDX11 DDX21 DDX54 DEF8 DENND10 DENND11 DEPP1 DERPC DEXI
DGCR2 DHCR24 DHFR DHX15 DICER1 DLC1 DMBX1 DNAJB14 DNAJC30 DNMT1 DNTTIP2 DOCK4 DOCK6 DORIP1 DOT1L DPH1 DSC3 DSG2 DSTN DTL DUSP18 DUSP2 DUSP3 DUSP4 DVL3
DYNC1LI2 E2F1 E2F2 E2F3 E2F4 E2F7 EARS2 EDA EDEM1 EDEM3 EEF1A2 EEF1AKMT3 EEIG2 EFHD2 EFNB3 EGFR EHD1 EHD2 EHD3 EIF1AD EIF2AK2 EIF2S1 EIF4EBP2 EIF4H ELK1
ELL ELL2 ELOVL6 EMC10 ENO1 ENPP4 ENTPD1 ENTPD2 ENTPD7 EP400 EPB41 EPB41L3 EPHA3 EPHA6 ERCC2 ERI1 ERRFI1 ESPL1 ESRRA EVI5L EXOC5 EXTL3 F11R F8A1 FABP4
FADS1 FAM120C FAM168A FAM20B FAM217B FAM219A FAM53B FAM8A1 FANCE FARP1 FAT1 FBLIM1 FBRS FBRSL1 FBXL20 FBXO16 FBXO30 FBXW11 FBXW7 FEM1A FGF2 FGFR1 FHL2 FKBP1A FKBP4
FKBP5 FKRP FKTN FLCN FLOT2 FLRT2 FMC1-LUC7L2 FMNL3 FNBP1 FNBP1L FNIP1 FNIP2 FOSL2 FOXJ3 FOXK1 FOXN3 FOXO3 FOXP4 FRAT2 FRMD6 FSTL1 FSTL3 FURIN FYCO1 FYTTD1
FZD3 G3BP1 GABARAP GABARAPL1 GALNT2 GATA2 GATD1 GBF1 GBP4 GCH1 GDF1 GDI1 GFOD1 GGA3 GID8 GIMAP4 GINS3 GJC1 GLUL GLYR1 GMPPB GNA12 GNPDA1 GNPNAT1 GNS
GOLGA2 GOLIM4 GOLM1 GOLPH3 GOLPH3L GON4L GPALPP1 GPAM GPATCH2L GPATCH8 GPCPD1 GPD1L GPD2 GPM6A GPM6B GPR107 GPR137 GPRC5A GRAMD2B GREB1 GRHL2 GRIA2 GRIN3A GSK3B GSPT1
GTSE1 GYS1 H3C12 HAGHL HAS3 HAT1 HBA1 HCFC1 HCLS1 HCN2 HDAC1 HDAC3 HDAC7 HDGF HDLBP HEATR1 HEATR5B HEBP1 HECTD1 HEG1 HELLS HELZ HEPACAM HEXA HGSNAT
HIC1 HIC2 HID1 HIF1AN HIF3A HIGD1A HIP1 HIPK1 HIPK2 HIVEP1 HIVEP3 HK2 HLA-DRB1 HLA-DRB5 HM13 HMBOX1 HMG20A HMGA1 HMGCS1 HMOX1 HNF4A HNRNPAB HNRNPDL HNRNPUL1 HNRNPUL2
HOXA7 HP1BP3 HPCA HPS4 HPS5 HSPB8 HUS1 HYOU1 IBA57 IDH3B IER2 IER5 IFNAR1 IGF1R IGF2BP2 IGF2R IGFBP3 IGFBP4 IGFBP5 IGFBP7 IGSF11 IKBKB IL10 IL1R1 IL1RAP
ILF3 ILKAP IMPACT INF2 ING1 ING5 INO80E INSIG1 INTS3 IP6K1 IPO5 IQGAP3 IQSEC2 IRF4 IRS2 ISCU IST1 ITGA2 ITGB3 ITGB8 ITPKB ITPRIPL2 ITSN1 IVNS1ABP JADE1
JADE2 JPT2 JUP KANK2 KAT2A KAT6A KBTBD2 KCNA7 KCNC4 KCNIP2 KCNJ10 KCTD10 KCTD15 KDELR1 KDM2A KDM5C KDM6B KDM7A KEAP1 KIF1A KIF1B KIF3B KIF3C KIF5B KLC1
KLF15 KLHDC10 KLHL21 KMT2A KMT2B KMT2C KMT2D KMT2E KPNA1 KPNA6 KREMEN1 KRT17 KRT7 KRT80 LAMP2 LANCL1 LARP1 LARP4B LASP1 LATS1 LBH LCP1 LDB2 LDLR LDLRAP1
LETM1 LGALS3BP LGALSL LGMN LIFR LIMD1 LIN28B LIN7C LITAF LIX1L LMBR1 LMNA LMNB2 LNPK LOXL2 LPIN1 LPIN2 LPP LRATD2 LRIG1 LRIG2 LRP6 LRPAP1 LRRC58 LRRC59
LSM14B LSM4 LUC7L2 LUZP1 LYVE1 M6PR MAFG MAFK MAGT1 MAP1A MAP2K2 MAP3K2 MAP3K21 MAP3K9 MAP4K4 MAPK1 MAPKAPK3 MAPKBP1 MAPRE3 MARCKSL1 MAT2A MAU2 MAVS MAZ MBD3
MCCC2 MCFD2 MDM4 MEAF6 MECP2 MED15 MED22 MED24 MED9 MEF2D METRNL METTL16 MEX3A MFN1 MGAT1 MGAT5 MGLL MGRN1 MIA-RAB4B MICAL3 MICALL1 MIDEAS MIER1 MIGA2 MINK1
MITF MKI67 MKNK2 MKRN2 MKX MLEC MMAB MMGT1 MMP14 MMP16 MMP2 MMRN2 MMS19 MN1 MNT MOB3A MON1B MPDU1 MPHOSPH9 MPP2 MPZL1 MPZL3 MRGBP MRNIP MROH7-TTC4
MRPL10 MRPL13 MRPL19 MRPL21 MRPL42 MRPS2 MRPS25 MRPS26 MSC MSMO1 MTCL2 MTHFR MTMR1 MTMR4 MTMR6 MTNAP1 MTR MTRR MTX3 MUCL1 MXD4 MYADM MYH9 MYO9A MYSM1
NAA60 NAB1 NACAD NACC1 NACC2 NADK NAGK NAMPT NAP1L1 NAV2 NBEAL2 NCBP2 NCDN NCKAP5L NCOA4 NCOA7 NCS1 NDC1 NDST1 NDUFA10 NDUFAF3 NECTIN1 NEDD8 NEFL NELFB
NFATC1 NFIA NFIX NFYA NFYB NHLRC3 NHSL3 NIBAN1 NIPA1 NKIRAS2 NOL4L NOL9 NOP2 NOTCH1 NOTCH2 NOVA2 NPDC1 NPEPPS NPLOC4 NPPA NPTX1 NPTXR NQO1 NR4A3 NR5A2
NRBP1 NSD2 NT5C3B NTRK2 NUB1 NUCB1 NUP210 NUP214 NUP50 NUP62 NUP98 OAS2 OAS3 OAZ2 OGT OLFML2A OLR1 ONECUT2 OPA1 OPALIN OSBP OSBP2 OSBPL11 OSBPL3 OTUB1
OTUD4 OTX1 OVCA2 OXSR1 P2RX5 P2RX5-TAX1BP3 PA2G4 PABPC1 PACS1 PACSIN1 PAFAH1B2 PAG1 PALS1 PAPSS1 PAQR4 PARD6G PATL1 PBRM1 PBX1 PCDH1 PCSK9 PCTP PCYOX1L PDE3A PDE4DIP
PDGFA PDGFB PDGFC PDK1 PDK4 PDLIM5 PDPK1 PDZD4 PEDS1-UBE2V1 PEG10 PEX5 PEX5L PFDN1 PFDN5 PGAP1 PGD PHACTR2 PHACTR4 PHC2 PHC3 PHETA1 PHF13 PHF19 PHLPP2 PHYHD1
PI4K2A PI4KB PIEZO1 PIK3C2A PIK3C2B PIK3R1 PIK3R2 PIKFYVE PIM1 PIP4K2B PIP4K2C PITHD1 PITPNA PJA2 PKD1 PKD2 PKN2 PKP2 PLAG1 PLAGL2 PLEKHA2 PLEKHG3 PLEKHO2 PLOD1 PLXNA1
PMM2 PNMA2 PNMA6A PNPO PNRC1 PODXL POGZ POLE POLE3 POLR1B POLR2D POLR2E POLR2J3 POLR3D POLR3H POU2F1 POU3F2 PPARA PPARD PPARGC1B PPAT PPFIA3 PPIF PPIH PPM1A
PPM1F PPP1R15B PPP1R16B PPP2R5A PPP2R5C PPP3CA PPTC7 PRC1 PRDX6 PREP PREX1 PRKAA1 PRKAR1A PRKCA PRLR PROSER3 PROX1 PRPS1 PRR14L PRR5L PRRC1 PRSS23 PSAP PSENEN PSKH1
PSMA4 PSMB2 PSME3 PSMG4 PTAR1 PTBP1 PTBP3 PTCH1 PTGR3 PTP4A1 PTPRJ PTPRM PTTG1IP PUS7 PVR PWWP2B PWWP3A PXDN PXN QARS1 QSER1 QSOX2 RAB10 RAB11FIP1 RAB11FIP2
RAB12 RAB18 RAB1B RAB35 RAB3B RAB3D RAB40C RAB4B RAB5A RAB5B RAB6B RABGAP1L RABL6 RAD1 RALB RALBP1 RALGAPB RANBP1 RANBP9 RAP1GDS1 RAPGEF1 RAPGEF2 RAPGEFL1 RASAL2 RASEF
RASGEF1B RAVER1 RBM14-RBM4 RBM4 RBPMS RBPMS2 RCC2 REEP3 REEP5 RELT REPIN1 RETREG2 RETSAT RFLNB RFX1 RGMA RGMB RGS4 RHOC RHOF RHOT1 RHOU RICTOR RIMOC1 RIMS4
RIT1 RLF RLIM RMDN3 RNASE1 RNASEH2A RNF114 RNF144A RNF145 RNF185 RNF216 RNF34 RNF38 RNF40 RNF41 RNF43 ROBO4 RORA RP2 RPL22 RPRD1B RPS15A RPS19BP1 RPS6KA2 RPS6KA3
RPTOR RRAGA RRAGD RREB1 RRP1B RSBN1 RTF2 RTL6 RTN3 RTN4 RUBCN S100A1 S100A10 S100P SACK1D SACM1L SACS SAE1 SAMD10 SAMD4B SAR1A SASS6 SATB2 SAV1 SBF1
SBK1 SBNO1 SCAF4 SCAMP2 SCAMP3 SCAMP4 SCD SCMH1 SCN2B SCRN1 SCRT2 SDC1 SDC4 SDHAF2 SDR39U1 SEC14L1 SEC16A SEC24C SEC61A1 SELENBP1 SELENOF SELENON SEMA6D SEMA7A SENP5
SEPHS1 SEPTIN2 SEPTIN8 SEPTIN9 SERF2 SERINC1 SERPINE2 SERTAD2 SESN2 SETD4 SETD5 SETD7 SF1 SF3A3 SF3B3 SFN SFXN2 SGPL1 SGSH SGTA SH3BP5L SH3PXD2A SHANK3 SHC2 SHE
SHISA5 SIAH2 SIKE1 SIRPA SLC19A2 SLC1A2 SLC22A17 SLC22A23 SLC25A23 SLC25A25 SLC25A29 SLC25A44 SLC29A2 SLC30A6 SLC30A7 SLC35D1 SLC35E3 SLC35F6 SLC36A1 SLC38A1 SLC38A2 SLC38A7 SLC39A14 SLC43A3 SLC44A1
SLC44A2 SLC4A10 SLC4A7 SLC50A1 SLC5A3 SLC5A6 SLC67A2 SLC6A11 SLC6A8 SLC71A2 SLC75A1 SLC7A1 SLC7A11 SLC7A5 SLC9A1 SMAD2 SMAD3 SMARCB1 SMARCC2 SMARCD1 SMARCE1 SMC1A SMG1 SMG5 SMG9
SMO SMURF2 SNAP29 SNAPIN SNCA SNRK SNRNP200 SNRPN SNTB2 SNU13 SNX1 SOCS4 SORBS2 SORBS3 SORT1 SOWAHA SOX12 SOX18 SOX4 SOX7 SP1 SPARC SPATA2 SPDEF SPECC1L
SPINT2 SPIRE1 SPPL3 SPRYD3 SPRYD4 SPTAN1 SPTBN1 SPTBN2 SPTLC2 SQSTM1 SREBF2 SRP72 SRPRA SRSF11 SRSF4 SSH1 SSR1 SSR2 SSR4 SSRP1 ST3GAL2 STAC STAT3 STAT6 STAU1
STAU2 STEEP1 STK17A STK35 STK4 STMN4 STRIP1 STUB1 STX2 STX3 STX6 STYK1 STYX SUDS3 SULF2 SUN2 SV2A SYN1 SYN2 SYNGR2 SYNGR3 SYNJ2BP SYPL1 TACC1 TAF6
TAF8 TAGAP TANC1 TAPT1 TARS2 TAX1BP3 TBC1D10B TBC1D13 TBC1D24 TBC1D5 TBCC TBL1X TCF4 TEAD1 TENM1 TENT4B TENT5A TEPSIN TET3 TEX261 TFG TFPI TGFBR2 TGFBR3 TGIF1
TGOLN2 THBS1 THEMIS2 THOC2 THSD8 TIMM17A TIMM50 TIMP2 TIMP3 TIPARP TIRAP TJAP1 TK1 TK2 TKFC TLE5 TLN1 TLR4 TM4SF18 TMBIM6 TMCC1 TMED10 TMED5 TMED8 TMEM106B
TMEM109 TMEM127 TMEM129 TMEM134 TMEM140 TMEM164 TMEM181 TMEM184B TMEM201 TMEM248 TMEM250 TMEM39A TMEM43 TMEM63A TMEM64 TMOD2 TMOD3 TMX4 TNFAIP1 TNFRSF10A TNFRSF10D TNFSF10 TNKS TNPO1 TNRC6B
TNS1 TOB2 TOM1L2 TOMM20 TOMM40 TOMM40L TOMM6 TOP3A TOR4A TP53I11 TPBG TPCN1 TPI1 TPP1 TRAM2 TRAPPC14 TRERF1 TRIM2 TRIM22 TRIM23 TRIM25 TRIM33 TRIM8 TRIM9 TRIO
TRIOBP TRIR TROAP TRPS1 TRUB1 TSKU TSLIG2 TSN TSPAN9 TSPYL2 TTC4 TTL TTLL4 TTN TTYH3 TUBB2B TUBB4A TXLNA TXN2 TXNDC12 UAP1L1 UBAP1 UBE2G2 UBE2I UBE2Q1
UBE2R2 UBE2V1 UBE2W UBE2Z UBE3C UBE4A UBFD1 UBL4A UBR4 UCK1 UFC1 UHMK1 ULK3 UNC5B UPF1 UPK3BL1 UPK3BL2 USB1 USF3 USP36 USP37 USP38 USP39 USP46 VAMP2
VAMP3 VANGL2 VAPB VAT1 VGLL3 VGLL4 VHL VKORC1L1 VMA21 VPS26A VPS37B VPS39 WARS1 WASF2 WBP2 WDR26 WDR36 WDR6 WDR82 WDTC1 WHAMM WIPF2 WWC3 WWP1 XIAP
XPO4 XRCC5 XXYLT1 YOD1 YWHAZ YY1 ZBED3 ZBTB33 ZBTB34 ZBTB39 ZBTB4 ZBTB40 ZBTB46 ZBTB5 ZC3H7B ZCCHC2 ZCCHC24 ZCCHC4 ZDHHC17 ZDHHC2 ZDHHC3 ZDHHC7 ZDHHC9 ZEB2 ZER1
ZFAND3 ZFAND4 ZFHX2 ZFP36 ZFR ZFYVE26 ZMYND11 ZNF12 ZNF207 ZNF217 ZNF24 ZNF275 ZNF277 ZNF282 ZNF318 ZNF385A ZNF395 ZNF398 ZNF445 ZNF451 ZNF469 ZNF587 ZNF605 ZNF607 ZNF618
ZNF623 ZNF655 ZNF708 ZNF710 ZNF740 ZNF862 ZNFX1 ZRANB2 ZSCAN2 ZSCAN25 ZSWIM5 ZZZ3
